# Mature endothelial cell, Embryonic Kidney

Organism: Homo sapiens
Source: CellMarker 2.0
Tissue: Embryonic Kidney
Condition: normal

Marker genes (3):
- FLT1 (fms related receptor tyrosine kinase 1): experiment (PMID 31303547)
- PECAM1 (platelet and endothelial cell adhesion molecule 1): reported as CD31; experiment (PMID 31303547)
- CDH5 (cadherin 5): experiment (PMID 31303547)

Papers: Generation of Human PSC-Derived Kidney Organoids with Patterned Nephron Segments and a De Novo Vascular Network. Cell stem cell 2019 (PMID 31303547)
